Organism: Danio rerio
Source: ZFIN single-gene phenotypes, by affected structure or process
Aspect: zebrafish anatomy

Genes whose perturbation gives this phenotype (13):
- foxi3a (forkhead box I3a): (absent) WT + MO6-foxi3a ZDB-PUB-070625-18
- foxi3b (forkhead box I3b): (decreased amount) WT + MO5-foxi3b ZDB-PUB-070625-18
- fxyd11 (FXYD domain containing ion transport regulator 11): (increased amount) WT + MO1-fxyd11 ZDB-PUB-200522-18; (absent) WT + MO1-fxyd11 ZDB-PUB-200522-18
- mafba (MAF bZIP transcription factor Ba): (apoptotic process increased rate) mafba<hzu17/hzu17> ZDB-PUB-211129-55; (decreased amount) mafba<hzu17/hzu17> ZDB-PUB-211129-55
- mib1 (MIB E3 ubiquitin protein ligase 1): (increased amount) mib1<ta52b/ta52b> ZDB-PUB-070625-18
- notch1a (notch receptor 1a): (increased amount) notch1a<tp37/tp37> ZDB-PUB-070625-18
- nr3c1 (nuclear receptor subfamily 3, group C, member 1 (glucocorticoid receptor)): (decreased amount) WT + MO2-nr3c1 ZDB-PUB-131218-2; (decreased amount) WT + MO1-nr3c1 ZDB-PUB-131218-2
- oxt (oxytocin): (decreased amount) AB + MO1-oxt ZDB-PUB-101201-14
- prl (prolactin): (increased amount) prl<ihb182/ihb182> ZDB-PUB-160105-3; (increased amount) prl<ihb183/ihb183> ZDB-PUB-160105-3
- sox10 (SRY-box transcription factor 10): (decreased amount) sox10<ci3020/ci3020> ZDB-PUB-250111-4
- stc1l (stanniocalcin 1, like): (increased amount) stc1l<mi610/mi610>; mi602Tg ZDB-PUB-231115-8; (increased amount) stc1l<mi610/mi610>; mi602Tg ZDB-PUB-210428-15; (increased amount) stc1l<mi611/mi611>; mi602Tg ZDB-PUB-210428-15; 3 more
- trpv4 (transient receptor potential cation channel, subfamily V, member 4): (decreased accumulation yolk syncytial layer integument) AB + MO3-trpv4 ZDB-PUB-200225-21; (decreased amount) AB + MO3-trpv4 ZDB-PUB-200225-21
- trpv6 (transient receptor potential cation channel, subfamily V, member 6): (insulin-like growth factor receptor signaling pathway increased magnitude) trpv6<mi604/mi604> ZDB-PUB-231115-8; (increased amount) trpv6<mi604/mi604>; mi602Tg ZDB-PUB-190919-2; (decreased amount) trpv6<mi606/mi606>; mi603Tg/+ ZDB-PUB-190919-2; 1 more

Phenotype: NaK ionocyte
Integument ionocyte rich in Na,K-ATPase.
Identifier: ZFA:0005326
Parent terms: is a integument ionocyte; part of integument
